Relations of Homo sapiens SDSL in curated interaction databases, through Pathway Commons

SDSL interacts with ATIC (BioGRID) [PMID 35831314]; ERP29 (BioGRID) [PMID 35831314]; HRAS (IntAct/BioGRID) [PMID 34591612]; RBCK1 (HPRD) [PMID 16189514]; TOP3B (BioGRID) [PMID 35748872]; TRIM67 (BioGRID) [PMID 36215168]; TUBGCP4 (IntAct/BioGRID) [PMID 16189514, 19060904].